Organism: Sus scrofa
Source: Gene Ontology annotations
Aspect: biological process
Evidence codes: IEA electronic annotation

Genes annotated directly (2):
- BLM (BLM RecQ like helicase): involved in, IEA
- LIG4 (DNA ligase 4): involved in, IEA

Further genes annotated to more specific terms (4):
- SFRP1 (secreted frizzled related protein 1)
- SFRP2 (secreted frizzled related protein 2)
- ATM (ATM serine/threonine kinase)
- NIPBL (NIPBL cohesin loading factor)

GO term: response to X-ray
Any process that results in a change in state or activity of a cell or an organism (in terms of movement, secretion, enzyme production, gene expression, etc.) as a result of X-ray radiation. An X-ray is a form of electromagnetic radiation with a wavelength in the range of 10 nanometers to 100 picometers (corresponding to frequencies in the range 30 PHz to 3 EHz).
Identifier: GO:0010165
Synonyms: response to X-ray radiation stimulus
Parent terms: is a response to ionizing radiation
Child terms with annotated genes: cellular response to X-ray (4)
